Organism: Homo sapiens
Source: Harmonizome dataset GeneRIF Biological Term Annotations
Set type: biological term
Association: gene-biological term associations from literature-supported statements describing functions of genes
Measurement: association by literature curation

Genes (18):
- ACAP1 (ArfGAP with coiled-coil, ankyrin repeat and PH domains 1)
- ATL1 (atlastin GTPase 1)
- BIN1 (bridging integrator 1)
- CAVIN2 (caveolae associated protein 2)
- CCDC88A (coiled-coil and HOOK domain protein 88A)
- CLIP1 (CAP-Gly domain containing linker protein 1)
- FNBP1 (formin binding protein 1)
- PACSIN1 (protein kinase C and casein kinase substrate in neurons 1)
- PACSIN2 (protein kinase C and casein kinase substrate in neurons 2)
- RAB11A (RAB11A, member RAS oncogene family)
- RHOA (ras homolog family member A)
- SNW1 (SNW domain containing 1)
- SNX1 (sorting nexin 1)
- SNX4 (sorting nexin 4)
- SNX9 (sorting nexin 9)
- TBC1D14 (TBC1 domain family member 14)
- TFRC (transferrin receptor)
- WHAMM (WASP homolog associated with actin, golgi membranes and microtubules)

Gene list: tubulation
